GO term: positive regulation of neuron migration
Species: Mus musculus
Database: Gene Ontology annotations
Description: Any process that activates or increases the frequency, rate or extent of neuron migration.
Identifier: GO:2001224
Synonyms: positive regulation of neuron chemotaxis; positive regulation of neuronal migration
Parent terms: is a positive regulation of cell migration; is a regulation of neuron migration
Regulates: positively regulates neuron migration
Child terms with annotated genes: positive regulation of motor neuron migration (1)
Aspect: biological process
Evidence codes: IBA biological aspect of ancestor; IEA electronic annotation; IGI genetic interaction; IMP mutant phenotype; ISO sequence orthology; ISS sequence or structural similarity

Genes annotated directly (15):
- Adat2 (adenosine deaminase, tRNA-specific 2): involved in, IMP PMID:40120092
- Arhgef2 (Rho/Rac guanine nucleotide exchange factor 2): involved in, IMP PMID:28453519
- Dab2ip (disabled 2 interacting protein): involved in, IMP PMID:23056358
- Kif20b (kinesin family member 20B): involved in, IMP PMID:23864681
- Mapk8ip3 (mitogen-activated protein kinase 8 interacting protein 3): involved in, IMP PMID:28259553
- Mdk (midkine): involved in, ISS; IEA; ISO
- Nipbl (NIPBL cohesin loading factor): involved in, IMP PMID:28041881
- Nsmf (NMDA receptor synaptonuclear signaling and neuronal migration factor): involved in, ISS; IBA; IEA; ISO
- Plaa (phospholipase A2, activating protein): involved in, IMP PMID:28413018; IBA
- Rapgef2 (Rap guanine nucleotide exchange factor (GEF) 2): involved in, IMP PMID:19453629
- Sema3a (sema domain, immunoglobulin domain (Ig), short basic domain, secreted, (semaphorin) 3A): involved in, IGI with Vegfa (occurs in neuroendocrine cell) PMID:21828096
- Sema6a (sema domain, transmembrane domain (TM), and cytoplasmic domain, (semaphorin) 6A): involved in, IMP PMID:20877282; IBA
- Shtn1 (shootin 1): involved in, IMP PMID:23864681; IBA; IEA; ISO
- Tbc1d24 (TBC1 domain family, member 24): involved in, ISO; IEA
- Zfp609 (zinc finger protein 609): involved in, IMP PMID:28041881

Genes annotated directly: involved in, ISO (8):
Arhgap32, Fbxo31, Flna, Il1r1, Mapk8, Pax6, Ptprz1, Wdr62

Further genes annotated to more specific terms (1):
Reln
